Organism: Sus scrofa
Source: Gene Ontology annotations
Aspect: cellular component
Evidence codes: IBA biological aspect of ancestor; IEA electronic annotation

Genes annotated directly (5):
- A0A5G2QB68: part of, IEA; IBA
- ELL: part of, IEA; IBA
- ELL2: part of, IEA; IBA
- ELOF1: part of, IBA
- SUPT6H: part of, IBA

Genes annotated directly: part of, IBA; IEA (6):
- EAF2 (ELL associated factor 2)
- MLLT1 (MLLT1 super elongation complex subunit)
- MLLT3 (MLLT3 super elongation complex subunit)
- EAF1 (ELL associated factor 1)
- ICE1 (interactor of little elongation complex ELL subunit 1)
- ELL3

Genes annotated directly: part of, IEA (4):
- ICE2 (interactor of little elongation complex ELL subunit 2)
- AFF4
- ZC3H8 (zinc finger CCCH-type containing 8)
- NUFIP1 (nuclear FMR1 interacting protein 1)

Further genes annotated to more specific terms (28):
A0A4X1VK25, A0A8D0P6A0, A0A8W4FIM7, CCNK, CCNT1, CCNT2, CDC73, CDK12, CDK13, CTR9, ELOA, ELOB, EPOP, LEO1, MMS22L, NELFB, NELFCD, NELFE, PAF1, PEX2, RB1, RTF1, SNW1, SSRP1, SUPT16H,
SUPT4H1, SUPT5H, TONSL

GO term: transcription elongation factor complex
Any protein complex that interacts with RNA polymerase II to increase (positive transcription elongation factor) or reduce (negative transcription elongation factor) the rate of transcription elongation.
Identifier: GO:0008023
Parent terms: is a nuclear protein-containing complex; part of nucleoplasm
Child terms with annotated genes: cyclin/CDK positive transcription elongation factor complex (7); Cdc73/Paf1 complex (6); NELF complex (3); DSIF complex (2); super elongation complex (3); FACT complex (4); elongin complex (6)
